amyotrophic lateral sclerosis type 9
Xenopus tropicalis, Alliance of Genome Resources disease annotations

An amyotrophic lateral sclerosis that has material basis in mutation in the ANG gene on chromosome 14.

Identifier: DOID:0060200
Synonyms: ALS9; amyotrophic lateral sclerosis 9
Parent terms: is a amyotrophic lateral sclerosis
Evidence codes: IEA electronic annotation

Associated genes (3):
- XB5802829 (amphinase-4-like): implicated via orthology, IEA based on ANG (Hsa)
- tardbp (TAR DNA binding protein): implicated via orthology, IEA based on TARDBP (Hsa)
- LOC100496615 (sialic acid-binding lectin): implicated via orthology, IEA based on ANG (Hsa)
